# hypomyelinating leukodystrophy 25

Organism: Homo sapiens
Source: Rat Genome Database disease ontology annotations
Evidence codes: IAGP association of genotype and phenotype

A hypomyelinating leukodystrophy characterized by horizontal nystagmus, hypotonia, and global developmental delay apparent soon after birth or in infancy. that has material basis in heterozygous mutation in the TMEM163 gene on chromosome 2q21.

Genes annotated directly (1):
- TMEM163 (transmembrane protein 163): IAGP from ClinVar; IAGP from OMIM; IAGP from ClinVar PMID:25741868

Identifier: DOID:0070401
Synonyms: HLD25
Parent terms: is a autosomal dominant disease; is a hypomyelinating leukodystrophy
